Organism: Homo sapiens
Source: ChEA3 tissue library, other lower GI
Content: genes co-expressed with the factor in samples of this tissue

Co-expressed genes (300):
RP4-800G7.3, RAD23B, RP11-562I5.1, FAM199X, TRIM60P18, VN1R83P, TRA2A, HNRNPA3, RP11-397J20.1, RP11-258C19.4, RP11-326C3.16, OSTCP1, RP11-562I5.2, ACTR2, GOLGA8J, RP11-517P14.7, TTC14, VPS26A, CTD-2331H12.5, RP3-468K18.6, RP11-724O16.1, BMS1P16, MTND6P21, RP11-488L18.4, ZRANB2,
SMIM17, RP11-110I1.5, ZNF816-ZNF321P, CTD-2542C24.14, YAP1, RP1-7G5.5, PAIP1P1, RP11-242D8.2, CLK1, CTD-2623N2.3, RP11-255H23.5, TRMT13, RP11-155G14.5, EIF1AX, YWHAZP4, AC008746.5, USP9YP21, PCNP, HNRNPH3, FMR1, BBS10, ZNF878, MTATP6P26, RP11-458F8.1, DCD,
FOXD4L5, BNIP3P17, AC069282.6, CTD-2561J22.2, IPO7, MTND5P28, SPCS3, SYPL1, ZBTB6, NDFIP1, UBE2K, AC087350.1, ZBTB26, CHORDC1, NXT2, RP13-210D15.8, PURB, SFPQ, RANBP6, LRRC39, MTND5P1, RANP4, RIMOC1, MSTN, SUMO2P19,
TMEM123, PSMD12, SCOC, IMPG1, GOLT1B, AC015922.7, RRM2P3, PTGES3P2, ZNF770, PAN3, SRSF6, UFM1, RP11-728K20.1, GTF2A1, FGFR1OP2, POLI, SYNCRIP, CATSPERE, HNRNPA2B1, PCMTD2, HNRNPH1, RP11-463D19.2, GOLGA8CP, GPR27, SET,
OCLM, FAM76B, CTD-2062F14.2, LRRC70, VN1R81P, SAR1A, RP11-478C6.6, SLC25A36, RP11-1365D11.1, AL109927.1, RNF146, JRKL, CDC42, SNRPGP14, SPATA9, RPL31P52, RP11-814E24.3, IKZF5, MYSM1, DENR, RP11-521C10.1, AC004383.3, PTGES3, DDX6, ZNF726,
EMC2, UBXN4, CTAGE7P, RP11-611L7.2, ZNF326, RSL24D1P11, SEC63, UBE2E1, SLC68A2P, RP11-365F18.6, SPATA2P1, RP11-797H7.1, B3GALNT1, CALM2P2, SRSF10, ERVFRD-3, SERP1, NOXRED1, TMEM167A, AC008914.1, GTF2H2C_2, ARFIP1, MATN3, MIS12, RAB5A,
ARMCX3, MICU2, SCML2P2, PABIR2, TMEM263, FCF1P2, ZNF253, COPS2, SUPT7L, DYNLT2, RP11-585F1.6, PPWD1, RP11-390G14.1, SPIN3, CD24, RP11-454L9.2, ARF6, CGGBP1, ZNF572, PPP1CB, ANGPTL5, AC074117.13, HTR1F, DCAF17, TMED10,
TLCD4-RWDD3, DCAF12L1, NMD3P1, EIF4EP1, TP53INP1, HNRNPA3P12, VN1R42P, TSLIG3B, TAF13, MT-ATP8, NAA50, CYYR1, ZFP2, ELOCP19, ZFP69, ORMDL1, STAM2, MAGOH2P, GLMN, RUMY4, RP11-686D22.3, ALG6, CBFB, CREBZF, ARL13A,
BNIP3P16, UBA5, HNRNPK, DCK, PAX6, LYSMD3, PRPS1P2, UHMK1, CAPZA1, ZNF833P, PRPF39, MTND5P19, DPY19L2P4, GOLGA8N, ZNF117, CYCSP34, IGIP, KLRF1, CCNJ, TEX30, TMEM167B, HSPE1-MOB4, PJVK, AP1S2, ATP5PBP5,
C5orf24, CTC-493P15.2, DSCC1, SEPTIN14, TAS2R20, RP3-382I10.7, SRSF11, RP11-266L9.3, BNIP3P39, CTA-246H3.11, NHLRC3, SEPTIN14P4, MBLAC2, TM9SF3, MFAP3L, HNRNPDL, SLC22A16, AC079753.4, TRAPPC6B, RP11-82K18.2, CD46, HMGN1, AC090954.5, MTX3, LRIT3,
CTD-3105H18.4, RP3-418A9.3, CCDC117, IFT80, RP11-603J24.9, RP11-410L14.1, ETNK1, CBX3P2, CLDN12, BMI1, AL138706.1, AC005776.1, RP11-30L15.4, RP11-526D8.11, ERICH6B, PCMTD1, BCAS2, MIER1, RP11-173M1.5, TAS2R6P, RP11-573M3.3, GMFB, NAA30, RNFT1, AC069257.6,
ZNF10, RBBP4, OOSP1P2, RUMY2, LONRF1, RBAK, POLR2KP1, MSANTD2, RFXAP, HSDL1, MTCYBP21, ZNF670, RAB14, EIF3EP1, CDC50A, TIGD7, CD200R1, ESM1, ERLEC1P1, HNRNPD, RSRP1, RP11-536L3.4, ADSS2, MSH4, MT-ND5

Transcription factor: AIRE (autoimmune regulator)
